REV3L
Homo sapiens, miEAA, NPInter mature

microRNAs (104):
- hsa-miR-1-3p
- hsa-miR-103a-2-5p
- hsa-miR-105-3p
- hsa-miR-107
- hsa-miR-1179
- hsa-miR-1283
- hsa-miR-1284
- hsa-miR-1297
- hsa-miR-1305
- hsa-miR-1323
- hsa-miR-1324
- hsa-miR-137-3p
- hsa-miR-141-3p
- hsa-miR-142-3p
- hsa-miR-144-3p
- hsa-miR-149-3p
- hsa-miR-155-3p
- hsa-miR-16-1-3p
- hsa-miR-16-2-3p
- hsa-miR-186-3p
- hsa-miR-194-5p
- hsa-miR-195-3p
- hsa-miR-196a-3p
- hsa-miR-196b-3p
- hsa-miR-1972
- hsa-miR-200a-5p
- hsa-miR-200b-3p
- hsa-miR-202-3p
- hsa-miR-203a-3p
- hsa-miR-206
- hsa-miR-224-3p
- hsa-miR-2277-3p
- hsa-miR-25-3p
- hsa-miR-26a-2-3p
- hsa-miR-26b-3p
- hsa-miR-27b-3p
- hsa-miR-300
- hsa-miR-30a-3p
- hsa-miR-30e-3p
- hsa-miR-3120-3p
- hsa-miR-3121-3p
- hsa-miR-3133
- hsa-miR-3145-3p
- hsa-miR-3148
- hsa-miR-3163
- hsa-miR-32-3p
- hsa-miR-331-3p
- hsa-miR-335-3p
- hsa-miR-338-3p
- hsa-miR-33a-3p
- hsa-miR-340-3p
- hsa-miR-363-3p
- hsa-miR-365a-3p
- hsa-miR-365b-3p
- hsa-miR-367-3p
- hsa-miR-381-3p
- hsa-miR-384
- hsa-miR-409-3p
- hsa-miR-421
- hsa-miR-424-3p
- hsa-miR-4282
- hsa-miR-429
- hsa-miR-4307
- hsa-miR-4310
- hsa-miR-4326
- hsa-miR-450b-3p
- hsa-miR-495-3p
- hsa-miR-496
- hsa-miR-507
- hsa-miR-511-5p
- hsa-miR-513a-3p
- hsa-miR-520d-3p
- hsa-miR-522-3p
- hsa-miR-524-3p
- hsa-miR-539-5p
- hsa-miR-545-3p
- hsa-miR-548a-5p
- hsa-miR-548b-3p
- hsa-miR-548c-3p
- hsa-miR-548d-3p
- hsa-miR-548h-5p
- hsa-miR-548i
- hsa-miR-548j-5p
- hsa-miR-548k
- hsa-miR-548l
- hsa-miR-548n
- hsa-miR-548o-3p
- hsa-miR-548p
- hsa-miR-548w
- hsa-miR-557
- hsa-miR-559
- hsa-miR-561-3p
- hsa-miR-567
- hsa-miR-570-3p
- hsa-miR-590-3p
- hsa-miR-610
- hsa-miR-613
- hsa-miR-633
- hsa-miR-641
- hsa-miR-654-3p
- hsa-miR-670-3p
- hsa-miR-9-3p
- hsa-miR-92a-1-5p
- hsa-miR-92b-3p
